TBA (M114.0)
Homo sapiens, Blood transcription modules (Li and others, 2014)

Genes (39):
ACTN1, MS4A3, DOCK5, RGL4, ATP8B4, LGALS12, CDK6, ST3GAL6, ZNRF1, OTULINL, TAL1, SVIL, OSBPL1A, GGH, NREP, FAH, JAG1, CPA3, PDGFC, KCNK5, IGFBP7, SYNGR1, AKR1C3, RUNX2, MLC1,
MGST1, CPNE2, NFE2, ELANE, CLEC11A, CLGN, VSTM1, SLC40A1, MPO, BST1, TSPAN2, BTBD3, PKP4, ASIC1
